Organism: Sus scrofa
Source: Gene Ontology annotations
Aspect: molecular function
Evidence codes: IEA electronic annotation

Genes annotated directly (1):
- DCPH1 (damage control phosphatase 1): enables, IEA

GO term: fructose 6-phosphate aldolase activity
Catalysis of the reaction: D-fructose-6-phosphate = dihydroxyacetone + D-glyceraldehyde-3-phosphate.
Identifier: GO:0097023
Parent terms: is a aldehyde-lyase activity
